oxygen binding
Schizosaccharomyces pombe, Gene Ontology annotations

Binding to oxygen (O2).

Identifier: GO:0019825
Parent terms: is a small molecule binding
Aspect: molecular function
Evidence codes: IEA electronic annotation

Genes annotated directly (1):
- yhb1 (nitric oxide dioxygenase): enables, IEA
